# Nucleotide Biosynthesis R-HSA-8956320

Organism: Homo sapiens
Source: Enrichr library Reactome 2022
Set type: genes taking part in a curated pathway
Resource: https://reactome.org/download-data

Genes (13):
ACOD1, ADSL, ADSS1, ADSS2, ATIC, COASY, DHODH, GART, GMPS, IMPDH2, PAICS, PFAS, UMPS
